PMC5833579-41419 2018 320 MOESM2 ESM.xls-down-regulated-Unnamed 5
Homo sapiens, Enrichr library Rummagene signatures

Study: PMC5833579
Set type: gene sets mined from supplementary tables of open-access papers
Resource: https://rummagene.com/

Labelled down (612):
AARS1 ABHD8 ABLIM3 ACSL6 ADAM32 ADAMTSL4 ADCY4 ADGRD1 ADGRG7 ADM2 ADRB2 ADTRP AFAP1L2 AIF1L AKAP3 AKNAD1 AKR1B10 AKR1B15 AKR1C1 AKR1C2 AKR1C3 AKR1C4 AKT3 ALDH2 ALPK2
AMIGO2 AMOTL2 ANKRD44 ANXA11 AP3B2 APBA1 APOBEC3B APOBEC3D APOBEC3F APOBEC3G APOBEC3H APOC1 APOE APOLD1 AQP11 AQP3 ARC ARG2 ARHGAP30 ARID3B ARL14 ARL4C ARTN ASB10 ASNS
ATP2C2 ATP4A BACH2 BCAR3 BDKRB1 BDKRB2 BEST1 BEX1 BEX2 BEX4 BHLHE40 BHLHE41 BMF BMP6 BORCS8 BTLA C1QL1 C1QL4 C1QTNF12 C1QTNF9 C1QTNF9B C1R C1RL C1S C3
C5 CA3 CABCOCO1 CABP7 CACNA1G CACNA1I CACNG7 CALB2 CALCRL CALHM3 CAPN5 CARS1 CATSPER1 CAVIN3 CCDC158 CCDC68 CCK CCL26 CCM2L CCN2 CCNB3 CD14 CD40LG CD70 CD79B
CDHR4 CDK16 CDK17 CDK20 CDO1 CEBPB CEBPG CFAP45 CFAP47 CFAP52 CFAP58 CHAC1 CHD2 CHRD CHRM3 CHST1 CHST5 CHST6 CITED4 CLDN25 CLEC4A CLGN CLIC3 CLMN CMTM1
CMTM2 CNGA1 CNOT6 COL11A2 COL13A1 COL16A1 CORO2B CPLX2 CREB3L3 CRISPLD2 CSF1R CSF2RA CSMD2 CSTA CT47A1 CT47A10 CT47A11 CT47A12 CT47A2 CT47A3 CT47A4 CT47A5 CT47A6 CT47A7 CT47A8
CT47A9 CT47B1 CT47C1 CTAG1A CTAG1B CTSK CTSL CTSV CXCR5 CYP2E1 CYP4F11 CYP4F12 CYP4F2 CYP4F3 CYTH4 DAPK2 DAW1 DCLK1 DDIT3 DDIT4 DEFB131A DEFB131B DEPP1 DET1 DHH
DHRS2 DKK3 DLK1 DMBT1 DMGDH DNAAF6 DNAI1 DNMBP DOCK2 DOCK3 DOK7 DPPA2 DUOX2 DUSP5 ECM1 EFHD1 EGR1 EGR2 EIF4EBP1 ELMOD1 EMILIN1 ENPP3 ENTPD8 EQTN ERBB2
ETNPPL FA2H FAM107B FAM151B FAM167A FAM178B FAM234B FAM25A FAM25C FAM25G FAM43A FBLN2 FBXO15 FGF21 FGG FHAD1 FLT3 FOXL1 FOXQ1 FRMD4A FRZB FUT1 FYN GADD45B GCHFR
GCOM1 GDPD4 GEM GFRA2 GJB4 GLB1L3 GLIPR1L2 GOT1 GPR37 GPT2 GPX8 GRM8 GUCA1B H1-0 HAPLN2 HBA1 HBA2 HBEGF HBG1 HBG2 HES7 HEY1 HINT2 HKDC1 HMBOX1
HOXA2 HPCAL4 HS3ST6 HS6ST3 HTRA1 HVCN1 ID2 IGFBP6 IKZF1 IL11 IL1A IL1RAP IL1RN IL20RB IL2RB IMMT INMT INSC IRF7 ISG20 ITGA3 ITGAX ITGB4 ITPRIP JAKMIP3
JDP2 KCNC1 KCNE2 KCNG1 KCNJ1 KCNN3 KDR KIAA0825 KIF5A KIF5C KLF4 KLK1 KLK11 KLK13 KRT5 KRT80 KRT86 KY L1CAM LAMA3 LAMB3 LAMC2 LAMP3 LARP6 LAT2
LATS1 LCE3A LCE3B LCE3C LCE3D LCE3E LCP1 LEFTY1 LEMD1 LHX1 LILRA1 LILRA2 LILRA3 LILRA4 LILRA6 LILRB1 LILRB2 LILRB5 LMCD1 LNP1 LOXL2 LRRC10B LRRC36 LRRC37A LRRC37A2
LRRC37A3 LRRC37B LRRC56 LRRC75A LRRD1 LURAP1L LY6K LY96 MAFF MAP1B MAP1LC3B MAP1LC3B2 MAPK11 MAT1A MBD3 MCRIP1 MDGA1 MDGA2 MGAT3 MILR1 MIOX MMP19 MMP8 MMRN2 MOXD1
MPP4 MSMP MT1X MT2A MTMR11 MYH7B MYZAP NANOS1 NAV2 NCAM1 NCF2 NCMAP NDRG1 NEURL3 NGEF NGFR NHLH1 NIBAN1 NPHS1 NPPA NPY1R NQO2 NR1D1 NR4A3 NRP1
NRSN2 NT5E NUPR1 ODAD1 ODAD4 ODAPH OLFM1 OR10H1 OR10H2 OR10H5 OR10J1 OR1A1 OR1A2 OR2A1 OR2A42 OR7G3 ORM1 ORM2 P2RX6 P2RY10 P3H2 PADI2 PADI3 PAQR9 PCDH19
PCDHA6 PCDHA8 PCDHB10 PCDHB14 PCDHB4 PCDHB9 PCED1B PCK2 PDE2A PDE4D PDE4DIP PDGFB PDGFRB PDLIM3 PDLIM5 PDLIM7 PDZK1 PDZK1P1 PHGDH PIKFYVE PIP5KL1 PKNOX2 PLA2G4E PLAC1 PLAG1
PLAUR PLB1 PLCD4 PLEKHG2 PLIN4 PLIN5 PLXDC1 POLR2M PPM1M PRDM1 PRDM8 PRKCQ PRPH PRSS35 PRXL2A PSAPL1 PSAT1 PSD2 PTPDC1 PTPN22 PTPRH PTPRR PYGM RAB7B RAPGEF4
RASGRF1 RASGRP2 RASGRP3 RBFOX3 RBP1 RDH12 RENBP RGN RGS9 RHCE RHD RHEBL1 RIIAD1 RMND1 RNASE1 RNASE6 ROBO4 ROPN1 ROPN1B RRM2 RTN2 SARM1 SASH1 SCG5 SDCBP2
SEMA7A SERPINA3 SERPINA5 SERPINE1 SERPINF1 SERTAD1 SGPL1 SH2D3C SH2D6 SH3GL2 SH3TC1 SIGLEC1 SIGLEC24P SIGLECL1 SIRT4 SLC10A5 SLC1A4 SLC22A16 SLC22A8 SLC2A14 SLC2A3 SLC3A2 SLC4A8 SLC6A9 SLC7A11
SLC7A5 SLC7A7 SLC9B1 SLCO2A1 SLFN14 SLIT1 SLPI SMPD1 SMPD3 SNCA SNX31 SPACDR SPOCK1 SPON1 SPRY4 SPTB SPTBN5 SPTSSB SPX SRCIN1 SSC4D SSX1 SSX2 SSX2B SSX3
SSX4 SSX4B SSX5 SSX6P SSX7 SSX8P SSX9P STAG3 STARD6 STC2 STK31 STRA6 STX1A SUN3 SUSD4 TAAR5 TCEAL5 TCHH TCP10L TEX11 TEX14 TEX36 TGM2 TIGD3 TLR5
TM4SF19 TMC8 TMEM145 TMEM154 TMEM164 TMEM169 TMEM221 TMEM270 TMEM61 TMEM8B TMPRSS11B TMPRSS4 TNP2 TNS4 TRAF1 TRIB3 TRIM42 TRIM50 TRIM6 TRIM9 TRIML2 TRPV2 TSC22D3 TSKS TSPAN8
TTC28 TUBE1 UBA7 UBALD2 UBE3B ULBP1 ULBP2 ULBP3 UNC5C UPP1 USP50 UTP23 VAMP5 VAT1 VIM VMO1 VSIR VSTM2L VTN VWA5A VXN WFDC10A WFDC10B WNT11 WNT4
WNT6 XDH XIRP1 XKRX YBX2 YPEL1 ZC3H12D ZCCHC12 ZCCHC18 ZDHHC8 ZMAT1 ZSCAN10
